Gestational Age
Homo sapiens, Enrichr library PhenGenI Association 2021

Set type: genes mapped to variants associated with a trait
Resource: https://www.ncbi.nlm.nih.gov/gap/phegeni

Genes (68):
RPL6P16, PFKP, NCKAP5, LINGO2, PTTG1P1, AIFM1P1, RNA5SP170, CACNA2D3, QKI, IRF2, MS4A13, VWA3B, NPAS3, SKA2, MGAT5, LINC00701, UGT2B7, C6orf118, PNMA3, MIR301A, OSMR-DT, ZFYVE9P1, IRF8, LOC101928875, MALRD1,
ERBB4, OLFML2B, SLC7A11, RND3, PPP2R3A, COL2A1, TRE-CTC9-1, OXR1, MAGEA13P, MAGEA1, CWC27, PRICKLE2, INSC, NEGR1, LINC00301, SPOCK3, SNORD56B, ZWINT, ZNF385B, ZBTB16, EYS, ADAMTS6, FADS2, NAALADL2, UBR5,
NFE2L3, INPP5A, MOV10L1, PTPRD, PNMA5, RAB11FIP2, SLMAP, GRM3, GAPDHP21, DPP6, CAMTA1, ZNF275, SLC29A3, MIR148A, LOC286238, LINC00861, EMX2, TRIB1
